renal tubule morphogenesis
Sus scrofa, Gene Ontology annotations

The process in which the renal tubule is generated by specification of cell fate, through the maintenance of cell polarity, regulated cell proliferation and morphogenetic cell rearrangements, shape changes and growth. A renal tubule is a tube that filters, re-absorbs and secretes substances to rid an organism of waste and to play a role in fluid homeostasis.

Identifier: GO:0061333
Parent terms: is a epithelial tube morphogenesis; part of renal tubule development
Child terms with annotated genes: nephron tubule morphogenesis (24); epithelial cell proliferation involved in renal tubule morphogenesis (1)
Aspect: biological process
Evidence codes: IEA electronic annotation; ISS sequence or structural similarity

Genes annotated directly (3):
- COL4A1 (collagen type IV alpha 1 chain): involved in, IEA
- PKD2 (polycystin 2, transient receptor potential cation channel): involved in, IEA
- MEF2C (myocyte enhancer factor 2C): involved in, ISS

Further genes annotated to more specific terms (24):
FGF1 FOXD1 GATA3 GDNF GREM1 HES1 HES5 HS3ST3A1 HS3ST3B1 IRX1 IRX2 IRX3 KIF26B LGR4 LHX1 OSR1 PAX2 PKD1 SOX9 TCF21 TMEM59L WNK4 WNT11 WT1
